CASC11 (cancer susceptibility 11)
Homo sapiens, LncTarD

Positively regulated targets (6):
- SNAI1 (snail family transcriptional repressor 1): Osteosarcoma, cell migration(+);cell invasion(+);epithelial to mesenchymal transition(+);cell metastasis(+); PMID 30906630
- TGFB1 (transforming growth factor beta 1): Small cell lung cancer, cell stemness(+); PMID 30965130
- MYC (MYC proto-oncogene, bHLH transcription factor): Lung adenocarcinoma, interact with protein;enhancer, cell proliferation(+);colony formation(+); PMID 31361039
- FOXK1 (forkhead box K1): Malignant glioma, ceRNA(miR-498), tumorigenesis(+);cell proliferation(+);cell migration(+);cell growth(+); PMID 31121483
- FOXO3 (forkhead box O3): Non-small cell lung cancer, ceRNA(miR-498), tumorigenesis(+); PMID 31537383
- CDK1 (cyclin dependent kinase 1): Gastric cancer, ceRNA(miR-340-5p), cell proliferation(+);apoptosis process(-);cell cycle(+); Lung cancer, ceRNA(miR-302), cell proliferation(+); PMID 30200804, 31378894

Negatively regulated targets (3):
- miR-188-5p: Hepatocellular carcinoma, cell proliferation(+); PMID 30910841
- PTEN (phosphatase and tensin homolog): Hepatocellular carcinoma, epigenetic regulation, cell migration(+);cell invasion(+);epithelial to mesenchymal transition(+);PI3K/AKT signaling pathway(+); PMID 30503497
- miRNA-150: Urinary bladder cancer, cell proliferation(+); PMID 30916832

Targets, other relation (1):
- HNRNPK (heterogeneous nuclear ribonucleoprotein K): Colorectal cancer, transcriptional regulation, cell growth(+);cell metastasis(+);WNT/beta-catenin signaling pathway(+); PMID 27012187
